Organism: Homo sapiens
Source: miEAA, miRTarBase mature

microRNAs (16):
hsa-miR-1293, hsa-miR-302b-5p, hsa-miR-302c-5p, hsa-miR-302d-5p, hsa-miR-3143, hsa-miR-3685, hsa-miR-384, hsa-miR-4483, hsa-miR-4803, hsa-miR-5009-3p, hsa-miR-503-3p, hsa-miR-507, hsa-miR-5191, hsa-miR-5193, hsa-miR-557, hsa-miR-660-3p

microRNA set: TMEM218
